Set: cilium organization (GO:0044782)
Species: Saccharomyces cerevisiae
Database: YeastEnrichr library GO Biological Process 2018
Set type: genes annotated to a Gene Ontology biological process

Genes (9):
CDC10 CDC11 CDC12 CDC3 DYN2 PAC11 SHS1 SPR28 SPR3
